microRNA set: Pnrc2
Species: Mus musculus
Database: miEAA, miRTarBase mature

microRNAs (7):
mmu-miR-467f, mmu-miR-329-3p, mmu-miR-669c-3p, mmu-miR-466f-3p, mmu-miR-466q, mmu-miR-362-3p, mmu-miR-7000-3p
